TG(22:0/20:5(5Z,8Z,11Z,14Z,17Z)/22:1(13Z))
Homo sapiens, Harmonizome dataset HMDB Metabolites of Enzymes

Link: http://www.hmdb.ca/metabolites/HMDB46914
Set type: metabolite
Association: protein-metabolite associations by manual literature curation
Measurement: association by literature curation

Genes (34):
- APOA1 (apolipoprotein A1)
- APOA4 (apolipoprotein A4)
- APOA5 (apolipoprotein A5)
- APOB (apolipoprotein B)
- APOC3 (apolipoprotein C3)
- APOE (apolipoprotein E)
- CD36 (CD36 molecule (CD36 blood group))
- CEL (carboxyl ester lipase)
- CES1 (carboxylesterase 1)
- CETP (cholesteryl ester transfer protein)
- CPT1A (carnitine palmitoyltransferase 1A)
- CPT1B (carnitine palmitoyltransferase 1B)
- CPT2 (carnitine palmitoyltransferase 2)
- DGAT1 (diacylglycerol O-acyltransferase 1)
- DGAT2 (diacylglycerol O-acyltransferase 2)
- LIPA (lipase A, lysosomal acid type)
- LIPC (lipase C, hepatic type)
- LIPE (lipase E, hormone sensitive type)
- LIPF (lipase F, gastric type)
- LIPG (lipase G, endothelial type)
- LPL (lipoprotein lipase)
- MGLL (monoglyceride lipase)
- MOGAT1 (monoacylglycerol O-acyltransferase 1)
- MOGAT2 (monoacylglycerol O-acyltransferase 2)
- MOGAT3 (monoacylglycerol O-acyltransferase 3)
- MTTP (microsomal triglyceride transfer protein)
- P4HB (prolyl 4-hydroxylase subunit beta)
- PLB1 (phospholipase B1)
- PNLIP (pancreatic lipase)
- PNLIPRP1 (pancreatic lipase related protein 1)
- PNLIPRP2 (pancreatic lipase related protein 2 (gene/pseudogene))
- PNPLA3 (patatin like domain 3, 1-acylglycerol-3-phosphate O-acyltransferase)
- PNPLA4 (patatin like domain 4, phospholipase and triacylglycerol lipase)
- SLC27A1 (solute carrier family 27 member 1)
